Disease: Tritanopia
Species: Homo sapiens
Database: Orphanet rare diseases and associated genes
Description: A rare form of colour blindness characterized by a selective deficiency of blue vision.
Identifier: ORPHA:88629
Parent terms: is a Color-vision disease

Associated genes (1):
- OPN1SW (opsin 1, short wave sensitive): disease-causing germline mutation(s), PMID:1531728 PMID:1386496
